Organism: Homo sapiens
Source: DisGeNET, all sources
Class: Disease or Syndrome

Score 0.3 or more (3):
- COQ2 (coenzyme Q2, polyprenyltransferase)
- COQ9 (coenzyme Q9)
- COQ8A (coenzyme Q8A)

Score below 0.1, mostly text-mined (18):
- COQ6 (coenzyme Q6, monooxygenase)
- POLG (DNA polymerase gamma, catalytic subunit)
- COQ7 (coenzyme Q7, hydroxylase)
- COQ4 (coenzyme Q4)
- PDSS2 (decaprenyl diphosphate synthase subunit 2)
- SQOR (sulfide quinone oxidoreductase)
- AFP (alpha fetoprotein)
- ETFDH (electron transfer flavoprotein dehydrogenase)
- MPV17 (mitochondrial inner membrane protein MPV17)
- MT-ATP6 (mitochondrially encoded ATP synthase 6)
- PIK3C2A (phosphatidylinositol-4-phosphate 3-kinase catalytic subunit type 2 alpha)
- SLC2A1 (solute carrier family 2 member 1)
- TK2 (thymidine kinase 2)
- ATG5 (autophagy related 5)
- PDSS1 (decaprenyl diphosphate synthase subunit 1)
- APTX (aprataxin)
- ANO10 (anoctamin 10)
- COQ8B (coenzyme Q8B)

Disease: COENZYME Q10 DEFICIENCY
UMLS: C1843920
